Organism: Mus musculus
Source: miEAA, NPInter precursor

microRNAs (2):
mmu-mir-125a mmu-mir-125b-1

microRNA set: NONMMUG006752
